negative regulation of viral life cycle
Homo sapiens, Gene Ontology annotations

Any process that stops, prevents or reduces the frequency, rate or extent of viral life cycle.

Identifier: GO:1903901
Synonyms: down regulation of viral life cycle; down-regulation of viral life cycle; downregulation of viral life cycle
Parent terms: is a negative regulation of viral process; is a regulation of viral life cycle
Regulates: negatively regulates viral life cycle
Child terms with annotated genes: negative regulation of intracellular transport of viral material (2)
Aspect: biological process
Evidence codes: IDA direct assay; IMP mutant phenotype

Genes annotated directly (4):
- PPIA (peptidylprolyl isomerase A): involved in, IMP PMID:19207730; IMP PMID:22347431
- ARK2N (arkadia (RNF111) N-terminal like PKA signaling regulator 2N): involved in, IDA PMID:31341047
- CSNK2B (casein kinase 2 beta): involved in, IDA PMID:31341047
- IL32 (interleukin 32): acts upstream of, IDA PMID:23729669

Further genes annotated to more specific terms (2):
BST2 TRIM15
